alopecia areata
Xenopus tropicalis, Alliance of Genome Resources disease annotations

An autoimmune disease resulting in the loss of hair on the scalp and elsewhere on the body initially causing bald spots.

Identifier: DOID:986
Synonyms: alopecia circumscripta; circumscribed alopecia
Parent terms: is a autoimmune disease of skin and connective tissue; is a alopecia
Evidence codes: IEA electronic annotation

Associated genes (19):
- kdm4a (lysine (K)-specific demethylase 4A): marker via orthology, IEA based on KDM4A (Hsa)
- LOC100496716 (interleukin-18): implicated via orthology, IEA based on IL18 (Hsa)
- hdac7 (histone deacetylase 7): marker via orthology, IEA based on HDAC7 (Hsa)
- kdm5a (lysine demethylase 5A): marker via orthology, IEA based on KDM5A (Hsa)
- hdac2 (histone deacetylase 2): marker via orthology, IEA based on HDAC2 (Hsa)
- cchcr1 (coiled-coil alpha-helical rod protein 1): implicated via orthology, IEA based on Cchcr1 (Mmu)
- il18 (interleukin 18 gene 1): implicated via orthology, IEA based on IL18 (Hsa)
- kdm4c (lysine (K)-specific demethylase 4C): marker via orthology, IEA based on KDM4C (Hsa)
- mx1 (MX dynamin-like GTPase 1): implicated via orthology, IEA based on MX1 (Hsa)
- ptpn22 (protein tyrosine phosphatase non-receptor type 22): implicated via orthology, IEA based on PTPN22 (Hsa)
- ehmt2 (euchromatic histone-lysine N-methyltransferase 2): marker via orthology, IEA based on EHMT2 (Hsa)
- kdm1a (lysine (K)-specific demethylase 1A): marker via orthology, IEA based on KDM1A (Hsa)
- dnmt1 (DNA methyltransferase 1): marker via orthology, IEA based on DNMT1 (Hsa)
- notch4 (notch 4): implicated via orthology, IEA based on NOTCH4 (Hsa)
- ctla4 (cytotoxic T-lymphocyte associated protein 4): implicated via orthology, IEA based on CTLA4 (Hsa)
- hdac1 (histone deacetylase 1): marker via orthology, IEA based on HDAC1 (Hsa)
- mhc2-dab (major histocompatibility complex, class II, DA beta): implicated via orthology, IEA based on HLA-DQB1 (Hsa)
- kdm4b (lysine (K)-specific demethylase 4B): marker via orthology, IEA based on KDM4B (Hsa)
- mhc2-daa (major histocompatibility complex, class II, DA alpha): implicated via orthology, IEA based on HLA-DQA1 (Hsa)
